# Decreased Liver Iron Level MP:0008743

Organism: Mus musculus
Source: Enrichr library MGI Mammalian Phenotype Level 4 2024
Set type: genes associated with a phenotype
Resource: http://www.informatics.jax.org/

Genes (10):
Cybrd1 Fbxl5 FTL Ndfip2 Slc11a2 Slc25a28 Slc31a1 Slc40a1 Tfrc Tmprss6
